Phenotype: abnormal myocardial fiber morphology
Species: Mus musculus
Database: Mouse Genome Informatics, Mammalian Phenotype annotations of single-gene genotypes
Description: any structural anomaly of the terminally differentiated, non-proliferative, cardiac muscle fibers, the multinucleated muscle cells of the heart
Identifier: MP:0000278
Synonyms: abnormal adult cardiomyocyte morphology; abnormal cardiac muscle cell morphology; abnormal myocardial cell morphology; abnormal myocardial fibre morphology
Parent terms: is a abnormal muscle fiber morphology; is a abnormal myocardium layer morphology
Child terms with annotated genes: myocardial fiber degeneration (26); decreased myocardial fiber number (12); abnormal intercalated disk morphology (18); absent cardiac desmosomes (1); increased myocardial fiber number (9); abnormal myocardial fiber mitochondrial morphology (15); abnormal myocardial fiber size (66); myocardial fiber disarray (16)

Genes whose perturbation gives this phenotype (114):
- Aars1 (alanyl-tRNA synthetase 1): Aars1<sti>/Aars1<tm1Slac> PMID:25422440; Aars1<sti>/Aars1<tm1.1Slac> PMID:25422440
- Abcc9 (ATP-binding cassette, sub-family C member 9): Abcc9<em3Nich>/Abcc9<em3Nich> PMID:33529173; Abcc9<em3Nich>/Abcc9<+> PMID:33529173
- Abl1 (Abl proto-oncogene 1, non-receptor tyrosine kinase): Abl1<tm1Mlg>/Abl1<tm1Mlg> PMID:20080568
- Acadm (acyl-Coenzyme A dehydrogenase, medium chain): Acadm<tm1Uab>/Acadm<tm1Uab> PMID:16121256
- Acadvl (acyl-Coenzyme A dehydrogenase, very long chain): Acadvl<tm1Vje>/Acadvl<tm1Vje> PMID:12893739; Acadvl<tm1Vje>/Acadvl<tm1Vje> PMID:16199475
- Actc1 (actin, alpha, cardiac muscle 1): Actc1<tm1Jll>/Actc1<tm1Jll> PMID:14605248
- Agtr2 (angiotensin II receptor, type 2): Agtr2<tm1Tin>/Y PMID:10930448
- Akap12 (A kinase anchor protein 12): Akap12<Gt(XE450)Byg>/Akap12<Gt(XE450)Byg> PMID:24058627
- Alpk3 (alpha-kinase 3): Alpk3<Gt(OST149512)Lex>/Alpk3<Gt(OST149512)Lex> PMID:21441111
- Asl (argininosuccinate lyase): Asl<tm1Brle>/Asl<tm1Brle> PMID:22081021
- Asxl3 (ASXL transcriptional regulator 3): Asxl3<tm1.1(ASXL3*P723R)Clia>/Asxl3<tm2.1(ASXL3*P1817A)Clia> PMID:32696347
- Ate1 (arginyltransferase 1): Ate1<tm1Akas>/Ate1<tm1Akas> PMID:18948421
- Atp13a3 (ATPase type 13A3): Atp13a3<em2H>/Atp13a3<+> PMID:38626311
- Bag5 (BCL2-associated athanogene 5): Bag5<em1Asay>/Bag5<em1Asay> PMID:35044787
- Bcar1 (breast cancer anti-estrogen resistance 1): Bcar1<tm1Hhi>/Bcar1<tm1Hhi> PMID:9697697
- Bin1 (bridging integrator 1): Bin1<tm1Gcp>/Bin1<tm1Gcp> PMID:12773571
- Cacna1h (calcium channel, voltage-dependent, T type, alpha 1H subunit): Cacna1h<tm1Kcam>/Cacna1h<tm1Kcam> PMID:14631046
- Calr (calreticulin): Calr<tm1Mlk>/Calr<tm1Mlk> PMID:17112388
- Cap2 (cyclase associated actin cytoskeleton regulatory protein 2): Cap2<tm1e(EUCOMM)Wtsi>/Cap2<tm1e(EUCOMM)Wtsi> PMID:22945801
- Casq2 (calsequestrin 2): Casq2<tm1.1Sgp>/Casq2<tm1.1Sgp> PMID:18583715; Casq2<tm2.1Sgp>/Casq2<tm2.1Sgp> PMID:22298808
- Cav3 (caveolin 3): Cav3<tm1Mls>/Cav3<tm1Mls> PMID:12138167
- Cdh2 (cadherin 2): Cdh2<tm1Hyn>/Cdh2<tm1Hyn> PMID:9015265
- Chd4 (chromodomain helicase DNA binding protein 4): Chd4<em1Flc>/Chd4<em1Flc> PMID:37254794
- Clu (clusterin): Clu<tm1Jakh>/Clu<tm1Jakh> PMID:11067863
- Cpap (centrosome assembly and centriole elongation protein): Cpap<tm1a(EUCOMM)Wtsi>/Cpap<tm1a(EUCOMM)Wtsi> PMID:23166506
- Ctnna3 (catenin alpha 3): Ctnna3<tm1.1Fvr>/Ctnna3<tm1.1Fvr> PMID:22421363
- Ctsl (cathepsin L): Ctsl<tm1Cptr>/Ctsl<tm1Cptr> PMID:11972068
- Cxadr (coxsackie virus and adenovirus receptor): Cxadr<tm1Dvst>/Cxadr<tm1Dvst> PMID:16079292; Cxadr<tm1.1Mds>/Cxadr<tm1.1Mds> PMID:16543498
- Cybb (cytochrome b-245, beta polypeptide): Cybb<tm1Din>/Y PMID:18326795
- Des (desmin): Des<tm1Cap>/Des<tm1Cap> PMID:10591032; Des<tm1Cba>/Des<tm1Cba> PMID:8626040; Des<tm1Ltho>/Des<tm1Ltho> PMID:9281443; 1 more
- Dmd (dystrophin, muscular dystrophy): Dmd<mdx>/Y PMID:19535499
- Dusp8 (dual specificity phosphatase 8): Dusp8<tm1Jmol>/Dusp8<tm1Jmol> PMID:27225478
- Egfr (epidermal growth factor receptor): Egfr<wa2>/Egfr<wa2> PMID:25997932
- Emd (emerin): Emd<tm1Ykh>/Emd<tm1Ykh> PMID:16507906; Emd<tm1Ykh>/Y PMID:16507906; Emd<tm1.1Stw>/Y PMID:25274778
- Esr2 (estrogen receptor 2 (beta)): Esr2<tm1Unc>/Esr2<tm1Unc> PMID:15375213
- Foxm1 (forkhead box M1): Foxm1<tm1Cle>/Foxm1<tm1Cle> PMID:9843684
- Fxr1 (FMR1 autosomal homolog 1): Fxr1<tm1.2Dln>/Fxr1<tm1.2Dln> PMID:15128702
- Gaa (glucosidase, alpha, acid): Gaa<tm1Vdp>/Gaa<tm1Vdp> PMID:9384603
- Gas2l3 (growth arrest-specific 2 like 3): Gas2l3<tm1d(EUCOMM)Hmgu>/Gas2l3<tm1d(EUCOMM)Hmgu> PMID:28698371
- Gt(ROSA)26Sor (gene trap ROSA 26, Philippe Soriano): Gt(ROSA)26Sor<tm37(H1/tetO-RNAi:Tafazzin)Arte>/Gt(ROSA)26Sor<+> PMID:21068380; Gt(ROSA)26Sor<tm1(H1/tetO-RNAi:Fxn)Dhg>/Gt(ROSA)26Sor<+> PMID:29257745
- Hadhb (hydroxyacyl-CoA dehydrogenase trifunctional multienzyme complex subunit beta): Hadhb<m1Ytc>/Hadhb<m1Ytc> PMID:17116638
- Hbegf (heparin-binding EGF-like growth factor): Hbegf<tm3Mek>/Hbegf<+> PMID:14597776
- Hdac2 (histone deacetylase 2): Hdac2<Gt(W035F03)Joe>/Hdac2<Gt(W035F03)Joe> PMID:17322895
- Hey2 (hairy/enhancer-of-split related with YRPW motif 2): Hey2<tm1Kkb>/Hey2<tm1Kkb> PMID:15297376
- Idua (iduronidase, alpha-L): Idua<tm1Efn>/Idua<tm1Efn> PMID:15979918
- Ighmbp2 (immunoglobulin mu DNA binding protein 2): Ighmbp2<nmd-2J>/Ighmbp2<nmd-2J> PMID:15069027
- Itpa (inosine triphosphatase (nucleoside triphosphate pyrophosphatase)): Itpa<tm1Skmi>/Itpa<tm1Skmi> PMID:19498443
- Jarid2 (jumonji and AT-rich interaction domain containing 2): Jarid2<jumonji>/Jarid2<jumonji> PMID:10446263
- Jph2 (junctophilin 2): Jph2<tm1Hta>/Jph2<tm1Hta> PMID:10949023
- Lama4 (laminin, alpha 4): Lama4<tm1Ktry>/Lama4<tm1Ktry> PMID:16204254
- Lamp2 (lysosomal-associated membrane protein 2): Lamp2<tm1.2Ces>/Y PMID:34459252
- Large1 (LARGE xylosyl- and glucuronyltransferase 1): Large1<myd>/Large1<myd> PMID:19797173
- Lemd2 (LEM domain containing 2): Lemd2<em1Eno>/Lemd2<em1Eno> PMID:36377660
- Lep (leptin): Lep<ob>/Lep<ob> PMID:12885755
- Lepr (leptin receptor): Lepr<db>/Lepr<db> PMID:12885755; Lepr<db>/Lepr<db> PMID:431046
- Lmna (lamin A): Lmna<tm1Gbon>/Lmna<tm1Gbon> PMID:15548545; Lmna<tm3Stw>/Lmna<tm3Stw> PMID:15972724; Lmna<tm2.1Gbon>/Lmna<tm2.1Gbon> PMID:22090424
- Lmod2 (leiomodin 2 (cardiac)): Lmod2<tm1(KOMP)Vlcg>/Lmod2<tm1(KOMP)Vlcg> PMID:26487682; Lmod2<Tn(pb-Act-RFP)1.1Zhu>/Lmod2<Tn(pb-Act-RFP)1.1Zhu> PMID:27274810
- Lrrc10 (leucine rich repeat containing 10): Lrrc10<tm1Sgt>/Lrrc10<tm1Sgt> PMID:23236519
- Map1s (microtubule-associated protein 1S): Map1s<tm1.1Lliu>/Map1s<tm1.1Lliu> PMID:21262964
- Marveld2 (MARVEL (membrane-associating) domain containing 2): Marveld2<tm1.1Sria>/Marveld2<tm1.1Sria> PMID:23979167; Marveld2<tm1.1Sria>/Marveld2<+> PMID:23979167
- Med30 (mediator complex subunit 30): Med30<m1Btlr>/Med30<m1Btlr>
- Mfsd8 (major facilitator superfamily domain containing 8): Mfsd8<tm1a(EUCOMM)Hmgu>/Mfsd8<tm1a(EUCOMM)Hmgu> PMID:24423645
- Mpzl3 (myelin protein zero-like 3): Mpzl3<rc>/Mpzl3<rc> PMID:15482472
- Mrgprd (MAS-related GPR, member D): Mrgprd<tm5Mjz>/Mrgprd<tm5Mjz> PMID:30339496
- mt-Co1 (cytochrome c oxidase I, mitochondrial): mt-Co1<m1Jiha> PMID:18276892
- mt-Rnr2 (16S rRNA, mitochondrial): mt-Rnr2<m1Dwa> PMID:11106380
- Mybpc3 (myosin binding protein C, cardiac): Mybpc3<tm1Jse>/Mybpc3<tm1Jse> PMID:10545522; Mybpc3<tm1.1Jse>/Mybpc3<tm1.1Jse> PMID:10545522
- Myh6 (myosin, heavy polypeptide 6, cardiac muscle, alpha): Myh6<tm1Jse>/Myh6<+> PMID:8614836; Myh6<tm1Rbns>/Myh6<+> PMID:8878443; Myh6<tm1Jse>/Myh6<tm1Jse> PMID:9884344
- Myl7 (myosin, light polypeptide 7, regulatory): Myl7<tm1(cre)Krc>/Myl7<tm1(cre)Krc> PMID:14573518
- Myoz2 (myozenin 2): Myoz2<tm1Eno>/Myoz2<tm1Eno> PMID:15543153
- Mypn (myopalladin): Mypn<tm1.1Epu>/Mypn<+> PMID:25541130
- Nebl (nebulette): Nebl<tm1.1Epu>/Nebl<tm1.1Epu> PMID:33861145
- Nexn (nexilin): Nexn<em1Chen>/Nexn<em1Chen> PMID:32814711
- Ngf (nerve growth factor): Ngf<tm1.1Blhe>/Ngf<+> PMID:23091165
- Nppb (natriuretic peptide type B): Nppb<tm1Yog>/Nppb<tm1Yog> PMID:10737768
- Pepd (peptidase D): Pepd<dal>/Pepd<dal> PMID:21472842
- Pik3cg (phosphatidylinositol-4,5-bisphosphate 3-kinase catalytic subunit gamma): Pik3cg<tm1Ehi>/Pik3cg<tm1Ehi> PMID:15294162
- Plec (plectin): Plec<tm1Gwi>/Plec<tm1Gwi> PMID:9389647; Plec<tm2Gwi>/Plec<tm2Gwi> PMID:9389647
- Pmm2 (phosphomannomutase 2): Pmm2<tm1.1Jins>/Pmm2<tm2.1Jins> PMID:27053713
- Pnpla2 (patatin-like phospholipase domain containing 2): Pnpla2<tm1Rze>/Pnpla2<tm1Rze> PMID:16675698; Pnpla2<tm1Rze>/Pnpla2<tm1Rze> PMID:21857651
- Polg (polymerase (DNA directed), gamma): Polg<tm1.1Lrsn>/Polg<tm1.1Lrsn> PMID:15164064
- Ppara (peroxisome proliferator activated receptor alpha): Ppara<tm1Gonz>/Ppara<tm1Gonz> PMID:9739042; Ppara<tm1Gonz>/Ppara<tm1Gonz> PMID:10801788
- Ppp1r13l (protein phosphatase 1, regulatory subunit 13 like): Ppp1r13l<tm1.1Xlu>/Ppp1r13l<tm1.1Xlu> PMID:25691752
- Ppp3r1 (protein phosphatase 3, regulatory subunit B, alpha isoform (calcineurin B, type I)): Ppp3r1<tm1.1Jhon>/Ppp3r1<tm1.1Jhon> PMID:32882262
- Prickle1 (prickle planar cell polarity protein 1): Prickle1<tm1.2Asw>/Prickle1<tm1.2Asw> PMID:25190059
- Ptcd2 (pentatricopeptide repeat domain 2): Ptcd2<Gt(RRF537)Byg>/Ptcd2<Gt(RRF537)Byg> PMID:18729827
- Rangrf (RAN guanine nucleotide release factor): Rangrf<tm1.1Tke>/Rangrf<tm1.1Tke> PMID:35533905
- Rbm20 (RNA binding motif protein 20): Rbm20<tm1Hgra>/Rbm20<tm1Hgra> PMID:24599837; Rbm20<tm1Hgra>/Rbm20<+> PMID:24599837
- Rps6ka2 (ribosomal protein S6 kinase A2): Rps6ka2<tm1.1Mskf>/Rps6ka2<tm1.1Mskf> PMID:22997248
- Ryr2 (ryanodine receptor 2, cardiac): Ryr2<tm1Hhv>/Ryr2<tm1Hhv> PMID:17717301; Ryr2<tm2.1Wex>/Ryr2<tm2.1Wex> PMID:21098440; Ryr2<tm3.1Amks>/Ryr2<+> PMID:22828895; 2 more
- Sgpl1 (sphingosine phosphate lyase 1): Sgpl1<Gt(OST58278)Lex>/Sgpl1<Gt(OST58278)Lex> PMID:19119317
- Slc6a6 (solute carrier family 6 (neurotransmitter transporter, taurine), member 6): Slc6a6<tm1Jaz>/Slc6a6<tm1Jaz> PMID:18407290
- Sod2 (superoxide dismutase 2, mitochondrial): Sod2<tm1.1Kskk>/Sod2<tm1.1Kskk> PMID:15890620; Sod2<tm1.1Kskk>/Sod2<+> PMID:15890620
- Sos1 (SOS Ras/Rac guanine nucleotide exchange factor 1): Sos1<tm1.2Rak>/Sos1<+> PMID:21041952
- Sptbn1 (spectrin beta, non-erythrocytic 1): Sptbn1<tm1Mish>/Sptbn1<tm1Mish> PMID:12543979
- Tab1 (TGF-beta activated kinase 1/MAP3K7 binding protein 1): Tab1<tm1Geny>/Tab1<tm1Geny> PMID:12464436
- Terc (telomerase RNA component): Terc<tm1Rdp>/Terc<tm1Rdp> PMID:12505991
- Tk2 (thymidine kinase 2, mitochondrial): Tk2<tm1Anka>/Tk2<tm1Anka> PMID:18434326
- Tmlhe (trimethyllysine hydroxylase, epsilon): Tmlhe<em1Plaa>/Tmlhe<em1Plaa> PMID:34728372
- Tmod1 (tropomodulin 1): Tmod1<tm1Vmf>/Tmod1<tm1Vmf> PMID:14657235; Tmod1<tm1Sung>/Tmod1<tm1Sung> PMID:12543641
- Tnnc1 (troponin C, cardiac/slow skeletal): Tnnc1<tm1.1Jrpi>/Tnnc1<+> PMID:26304555
- Tnni3 (troponin I, cardiac 3): Tnni3<tm1Jww>/Tnni3<tm1Jww> PMID:9915769
- Tnnt2 (troponin T2, cardiac): Tnnt2<tm1Feah>/Tnnt2<tm1Feah> PMID:18612386
- Trex1 (three prime repair exonuclease 1): Trex1<tm1Tld>/Trex1<tm1Tld> PMID:15254239
- Trpm2 (transient receptor potential cation channel, subfamily M, member 2): Trpm2<tm1.1Jych>/Trpm2<tm1.1Jych> PMID:23376831
- Ttn (titin): Ttn<tm1.1Her>/Ttn<tm1.1Her> PMID:16702235; Ttn<tm1.1Hgra>/Ttn<tm1.1Hgra> PMID:23709671; Ttn<tm2.1Hgra>/Ttn<tm2.1Hgra> PMID:25246556
- Ube4b (ubiquitination factor E4B): Ube4b<tm1Kei>/Ube4b<tm1Kei> PMID:16314518
- Vav3 (vav guanine nucleotide exchange factor 3): Vav3<tm1Xrb>/Vav3<tm1Xrb> PMID:16767097
- Vcl (vinculin): Vcl<tm1Eda>/Vcl<+> PMID:15331426
- Vegfa (vascular endothelial growth factor A): Vegfa<tm1Pec>/Vegfa<tm1Pec> PMID:10229225
- Vps54 (VPS54 GARP complex subunit): Vps54<Gt(RRI497)Byg>/Vps54<Gt(RRI497)Byg> PMID:16244655
- Xirp1 (xin actin-binding repeat containing 1): Xirp1<tm1Jl>/Xirp1<tm1Jl> PMID:16708114
- Xirp2 (xin actin-binding repeat containing 2): Xirp2<tm1Jl>/Xirp2<tm1Jl> PMID:20360251
- Xlch: Xlch/? PMID:18424640

Further genes annotated to more specific terms (74):
- Tbc1d25 (TBC1 domain family, member 25)
- Dnm1l (dynamin 1-like)
- Tgfbr3 (transforming growth factor, beta receptor III)
- Rreb1 (ras responsive element binding protein 1)
- Pla2g4a (phospholipase A2, group IVA (cytosolic, calcium-dependent))
- Akt1 (Akt serine/threonine kinase 1)
- Synm (synemin, intermediate filament protein)
- Hif3a (hypoxia inducible factor 3, alpha subunit)
- Ppargc1b (peroxisome proliferative activated receptor, gamma, coactivator 1 beta)
- Bcl6 (B cell leukemia/lymphoma 6)
- Csrp2 (cysteine and glycine-rich protein 2)
- Chd2 (chromodomain helicase DNA binding protein 2)
- Dguok (deoxyguanosine kinase)
- Fam120b (family with sequence similarity 120, member B)
- Ier3 (immediate early response 3)
- Abca5 (ATP-binding cassette, sub-family A member 5)
- Kcnj8 (potassium inwardly-rectifying channel, subfamily J, member 8)
- Tmem11 (transmembrane protein 11)
- Chchd10 (coiled-coil-helix-coiled-coil-helix domain containing 10)
- Pten (phosphatase and tensin homolog)
- Ltbp4 (latent transforming growth factor beta binding protein 4)
- Gata5 (GATA binding protein 5)
- Atpaf1 (ATP synthase mitochondrial F1 complex assembly factor 1)
- Pptc7 (PTC7 protein phosphatase homolog)
- Hopx (HOP homeobox)
- Sirt7 (sirtuin 7)
- Trim54 (tripartite motif-containing 54)
- Mto1 (mitochondrial tRNA translation optimization 1)
- Mir214 (microRNA 214)
- Lnhrt
- Ddr2 (discoidin domain receptor family, member 2)
- Tnni3k (TNNI3 interacting kinase)
- Nek6 (NIMA (never in mitosis gene a)-related expressed kinase 6)
- Scn8a (sodium channel, voltage-gated, type VIII, alpha)
- Klf15 (Kruppel-like transcription factor 15)
- Actc1dt (actin, alpha, cardiac muscle 1 divergent transcript)
- Myl2 (myosin, light polypeptide 2, regulatory, cardiac, slow)
- Ackr3 (atypical chemokine receptor 3)
- Adam17 (a disintegrin and metallopeptidase domain 17)
- Serpinc1 (serine (or cysteine) peptidase inhibitor, clade C (antithrombin), member 1)
- Mir503hg (Mir503, Mir351, and Mir322 host gene)
- Mlip (muscular LMNA-interacting protein)
- Mtg1 (mitochondrial ribosome-associated GTPase 1)
- Cdkn1b (cyclin dependent kinase inhibitor 1B)
- Uvrag (UV radiation resistance associated gene)
- Sucla2 (succinate-Coenzyme A ligase, ADP-forming, beta subunit)
- Csrp3 (cysteine and glycine-rich protein 3)
- Scn5a (sodium channel, voltage-gated, type V, alpha)
- Cav1 (caveolin 1, caveolae protein)
- Cacna1c (calcium channel, voltage-dependent, L type, alpha 1C subunit)
- Kras (Kras proto-oncogene, GTPase)
- Jup (junction plakoglobin)
- Dusp14 (dual specificity phosphatase 14)
- Tecrl (trans-2,3-enoyl-CoA reductase-like)
- Cmtm3 (CKLF-like MARVEL transmembrane domain containing 3)
- Vav2 (vav guanine nucleotide exchange factor 2)
- Epo (erythropoietin)
- Morf4l1 (mortality factor 4 like 1)
- 1700021F13Rik (RIKEN cDNA 1700021F13 gene)
- Myh10 (myosin, heavy polypeptide 10, non-muscle)
- Dsg2 (desmoglein 2)
- Raf1 (Raf1 proto-oncogene, serine/threonine kinase)
- Ptpn11 (protein tyrosine phosphatase, non-receptor type 11)
- Lztr1 (leucine-zipper-like transcriptional regulator, 1)
- Cyp11b2 (cytochrome P450, family 11, subfamily b, polypeptide 2)
- Hsd17b7 (hydroxysteroid (17-beta) dehydrogenase 7)
- Dtna (dystrobrevin alpha)
- Bag3 (BCL2-associated athanogene 3)
- 3425401B19Rik (RIKEN cDNA 3425401B19 gene)
- Phip (pleckstrin homology domain interacting protein)
- Cmya5 (cardiomyopathy associated 5)
- Mylk3 (myosin light chain kinase 3)
- Micu2 (mitochondrial calcium uptake 2)
- Pdgfrb (platelet derived growth factor receptor, beta polypeptide)
